Pathway: Azathioprine ADME
Species: Rattus norvegicus
Database: Reactome, Enrichment Map gene sets
Identifier: 10187109
Note: members projected from human orthologs

Genes (26):
Nme1, Nme2, Guk1, Gmps, Slc28a2, Xdh, Impdh1, Rac1, Abcc5, Tpmt, Nudt15, Gsta2, Gstm2, Slc28a3, Slc29a2, Hprt1, Gsta1, Gsta6, Vav2, Gsta5, Abcc4, Vav1, Impdh2, Gsta3, Vav3,
Slc29a1
